HPO Gene-Disease Associations
Organism: Homo sapiens
Source: Harmonizome
Phenotype-causing gene mutations of human phenotypes from disease knowledgebases

KIF22 (caudal interpedicular narrowing; Narrowing (becoming gradually narrower) of the distance between vertebral pedicles that gets progressively more severe towards to caudal (lower) end of the vertebral column. Note that normally, the interpedicular distances get progressively wider as one proceeds down the spine. (Human Phenotype Ontology, HP_0008457))
TRIM37 (hypoplasia of choroid; Underdevelopment of the choroid. (Human Phenotype Ontology, HP_0007757))
MCCC2, PCCA, PCCB (propionyl-coa carboxylase deficiency; An organic acidemia that involes a nonfunctional propionyl CoA carboxylase affecting conversion of aminio acids and fats into sugar for energy. (Human Disease Ontology, DOID_14701))
PKD1 (increased prevalence of valvular disease)
HPS3, HPS4, HPS6 (abnormal platelet granules; An anomaly of alpha or dense granules or platelet lysosomes. (Human Phenotype Ontology, HP_0011883))
SALL4 (limited interphalangeal movement)
TREX1 (deep white matter hypodensities; Multiple areas of darker than expected signal on magnetic resonance imaging emanating from the deep cerebral white matter. (Human Phenotype Ontology, HP_0007321))
COL2A1 (short distal phalanx of the 2nd finger; Hypoplasia (congenital reduction in size) of the distal phalanx of the second finger. (Human Phenotype Ontology, HP_0009566))
COL10A1, FGFR3, SETBP1, TRIP11, TRPV4 (abnormality of the femoral metaphysis; An anomaly of the femoral metaphysis. (Human Phenotype Ontology, HP_0006489))
CEBPE (absent neutrophil specific granules; Lack of specific granules in neutrophils. (Human Phenotype Ontology, HP_0012551))
LMX1B (biceps aplasia; Absence of the biceps muscle. (Human Phenotype Ontology, HP_0009783))
PTCH1, PTCH2, SUFU, TSC1, TSC2 (cardiac rhabdomyoma; A benign tumor of cardiac striated muscle. (Human Phenotype Ontology, HP_0009729))
PRPF3 (progressive visual field defects)
ESCO2, TBCE (severe intrauterine growth retardation; Intrauterine growth retardation that is 4 or more standard deviations below average, corrected for sex and gestational age. (Human Phenotype Ontology, HP_0008846))
DYM, GNPAT (abnormality of the humeral epiphysis; An anomaly of the humeral epiphysis. (Human Phenotype Ontology, HP_0003891))
B3GAT3, NOG (abnormality of metacarpophalangeal joint; An anomaly of a metacarpophalangeal joint. (Human Phenotype Ontology, HP_0011911))
ACADVL (exercise-induced rhabdomyolysis; Rhabdomyolysis induced by exercise. (Human Phenotype Ontology, HP_0009045))
B3GLCT, CYP11B1, IRF6, PAX3, WNT4 (aplasia/hypoplasia of the vagina; Aplasia or developmental hypoplasia of the vagina. (Human Phenotype Ontology, HP_0011026))
BMP2, BMPR1B, GDF5 (triangular shaped middle phalanx of the 2nd finger; Triangular shaped middle phalanx of the 2nd finger. A triangular or so called delta shaped phalanx is a typical result after a bracket epiphysis of the affected phalanx. (Human Phenotype Ontology, HP_0009575))
JAG1 (pigmentary retinal deposits)
SCN5A (left postterior fascicular block; Conduction block in the posterior division of the left bundle branch of the bundle of His. (Human Phenotype Ontology, HP_0005172))
GATA4, TSPYL1 (testicular dysgenesis)
ATRX, HBA1, HBA2 (reduced alpha/beta synthesis ratio; A reduction in the ratio of production of alpha globin to that of beta globin. This is the major abnormality in the various forms of alpha thalassemia. (Human Phenotype Ontology, HP_0011907))
GCDH (symmetrical progressive peripheral demyelination; A symmetric and progressive loss of myelin from the internode regions along myelinated nerve fibers of the peripheral nervous system. (Human Phenotype Ontology, HP_0006873))
DDX11, EYA1 (aplasia/hypoplasia of the cochlea; Absence or underdevelopment of the cochlea, a spiral shaped cavity in the inner ear, owing to a developmental defect. (Human Phenotype Ontology, HP_0011395))
GNAI3, PLCB4, SALL1 (overfolding of the superior helices; A condition in which the superior portion of the helix is folded over to a greater degree than normal. (Human Phenotype Ontology, HP_0004453))
ABCC8, KCNJ11, ZFP57 (transient neonatal diabetes mellitus; A neonatal diabetes mellitus characterized by hyperglycemia during the neonatal period that remits during infancy but recurs in later life in most patients. (Human Disease Ontology, DOID_0060334))
LTBP2 (primary congenital glaucoma; Xref MGI. (Human Disease Ontology, DOID_0050593))
MOCS1 (aldehyde oxidase deficiency; A reduction in aldehyde oxidase activity. (Human Phenotype Ontology, HP_0002932))
EIF2AK3 (reduced pancreatic beta cells; Reduced number of beta cells in the pancreatic islets of Langerhans. (Human Phenotype Ontology, HP_0006274))
